Transcription factor: SP140 (SP140 nuclear body protein)
Species: Homo sapiens
Database: ChEA3 tissue library, liver
Content: genes co-expressed with the factor in samples of this tissue

Co-expressed genes (300):
CD48, CD27, ZNF831, IL21R, TRGV3, LILRA1, CALHM6, SCIMP, PIK3R6, PPP1R2P1, STK4, ADGRE1, FAM187B2P, RRN3P2, TRGV4, RP11-848P1.9, C3orf86P, TRGV2, PPP2R2B, RP11-206L10.8, ERICH6, RP11-335G20.7, IDS, PAIP2, TRAC,
AC093642.5, IGKJ1, IGKJ2, ARMH4, XXBAC-BPG32J3.20, EEF1DP3, SIGLEC10, KCNIP2, CH17-472G23.2, TRBV27, NPPA, TNFRSF13B, ZNF718, IGKJ3, TMC3, RP11-381O7.3, IGKJ4, YWHAEP7, HCG27, SIGLEC14, SEPTIN7P6, AC010091.1, SNRPCP3, ABCB1, NKAPP1,
RP11-478C6.2, INSL6, ANTXRLP1, RP11-497H16.7, IDO1, ANKRD7, SNX20, RP11-17M15.2, SMIM26, OR1R1, RP11-834C11.7, CTD-2649C14.1, TPTE2P5, RP11-58C22.1, ANKRD20A17P, AC005255.3, CC2D2B, SRP54-AS1, FAM184B, RP11-574E24.3, PZP2P, SIRPB2, LILRA3, KLRA1P, RP11-643G16.4,
RP11-382B18.5, AC000095.12, RP3-454G6.2, RP11-686G8.1, PTENP1, GPR65, LINC00674, KIAA0040, ANKRD18DP, BPIFB9P, LGALS17A, RSU1P2, XXBAC-BPG181B23.6, CEP164P1, C1QTNF9, SUGT1P3, PPP1R2, AC016582.2, TRGV1, ZNF267, AC092798.2, GTF2IP7, EEF1DP2, SUGT1P1, RPL23AP87,
ABHD16A, CASP1, CD101, BMS1P7, ATE1OSP, RP11-353N4.5, CFAP99, ULK4P1, CD99P1, RP11-632K20.2, ROCK1, RP11-236F9.2, ADAD2, CCPG1, AL365273.1, CA5B, RP11-605P22.1, RP11-495P10.10, BP-2171C21.2, LGALS9, PKD1L3, RGS9, TMEM258, ENPP7P1, EIF4ENIF1,
RP5-937E21.8, MIPEPP3, TRIM26BP, PTCHD3P1, RP11-50E11.2, AC243587.1, HMGN2P5, NFATC3, AC005779.2, OR5AK2, CTD-2547E10.6, RP11-403I13.4, TEX12, TRAJ53, RP11-104G3.2, RP11-157L3.6, MRPL35P2, KRTAP5-11, MYOT, RP11-1036E20.7, AC007228.8, IFITM4P, ADIPOQ, RP11-553K23.2, RP11-434D12.1,
CWC15, RP11-343C2.7, MTRF1L, LRRC74BNL, RPSAP41, CLEC17A, RP11-123K3.4, GBP5, RP11-84A14.6, SCG3, DPPA2P4, HNRNPCP2, SMAD1, PDE4DIPP4, RP11-214K3.25, CALML3, RP11-403I13.9, CARINH, ST7, MUC22, RP11-98L12.2, DCP1A, SIGLEC22P, RPS10P16, RP11-212P7.1,
RP5-1099D15.1, HTR2A, CTD-2285G11.1, TEX21P, RP11-613H2.1, AP002884.2, HCG22, ASB15, ADAT1, FAM25A, RP3-465N24.5, XX-CR54.1, RP11-15B24.3, AC023908.1, SEC16B, SPINK7, R3HDM2, RP11-407P15.1, PFN1P3, AC007389.1, RP11-1221G12.2, CCDC179, HSFY2, PPP1R2P2, MRPL35P3,
SAA2-SAA4, RP11-741G21.1, BMS1P21, API5P2, PCBP2P1, CD38, RPL23AP53, IDI2, SCGB1A1, PSMB3P2, RP11-342A23.1, GOLGA8M, PRR34, SCAMP1, RP11-23J9.7, FAM25BP, ZP3RP, YTHDF3, RP11-481L19.3, RP13-210D15.4, GLUD1P6, TPTE2P6, FADS2B, ST3GAL1P1, ST13P5,
H3P4, VPS11, RP11-508N22.9, XX-FW81066F1.2, OR6M3P, ESRRAP2, RP11-307N16.6, RPS21P4, RP11-369J21.13, SLC6A21P, RP11-128B16.5, CLCA4, ACSM4, RP11-343C2.9, TSSK1B, RP11-475I24.9, RPL13P6, FAM91A1, DLGAP2, LMAN1L, RP11-23J9.6, AF011889.5, PSPC1P1, FAM91A3P, PARGP1,
CH17-478G19.2, SPDYE18, CLCP1, BMS1P4, CLDN34, LRRC77P, AC018735.1, RP11-763B22.3, EAF1, CTD-2666L21.1, RP4-614O4.11, PGBD4P3, CTC-312O10.2, FAM238A, COX7BP2, SLC39A12, UBE2L2, RP11-73B2.6, OFD1P6Y, AC213203.1, MED28P7, GPR79P, GHRL, RPL13AP6, ADRB3,
RP11-25H11.1, PCBP2, RPH3A, RP11-848G14.2, RP11-10G12.2, RP11-464D20.2, HMGN2P28, PGA5, RP11-1277A3.2, PTMAP4, ULK4P2, IMPA1P1, SVIL2P, RP11-346J10.2, RP11-262H14.11, NUS1P2, RP11-100G15.12, RP11-885B4.2, CTC-490E21.12, DEFB109D, RPL23AP51, BP-2189O9.2, RP11-505K9.4, FAM238B, ZNF705A
